protein localization to kinetochore
Homo sapiens, Harmonizome dataset GO Biological Process Annotations 2015

Any process in which a protein is transported to, or maintained at, the kinetochore. (Gene Ontology, GO_0034501)

Link: http://amigo.geneontology.org/amigo/term/GO:0034501
Set type: biological process

Genes (9):
- AURKB (aurora kinase B)
- BUB1B (BUB1 mitotic checkpoint serine/threonine kinase B)
- CDK1 (cyclin dependent kinase 1)
- CHAMP1 (chromosome alignment maintaining phosphoprotein 1)
- KNL1 (kinetochore scaffold 1)
- MTBP (MDM2 binding protein)
- RCC2 (regulator of chromosome condensation 2)
- SPDL1 (spindle apparatus coiled-coil protein 1)
- ZW10 (zw10 kinetochore protein)
